# actn3

Organism: Homo sapiens
Source: Harmonizome dataset GeneRIF Biological Term Annotations
Set type: biological term
Association: gene-biological term associations from literature-supported statements describing functions of genes
Measurement: association by literature curation

actinin, alpha 3 (gene/pseudogene). This gene encodes a member of the alpha-actin binding protein gene family. The encoded protein is primarily expressed in skeletal muscle and functions as a structural component of sarcomeric Z line. This protein is involved in crosslinking actin containing thin filaments. An allelic polymorphism in this gene results in both coding and non-coding variants; the reference genome represents the coding allele. The non-functional allele of this gene is associated with elite athlete status. [provided by RefSeq, Feb 2014] (NCBI Entrez Gene Database, 89)

Genes (8):
EPO, ACTN3, CNTF, PPARGC1A, HIF1A, ACE, ACE2, PPARD
